Disease: Robinow syndrome
Species: Mus musculus
Database: Rat Genome Database disease ontology annotations
Description: A syndrome characterized by mild to moderate short stature due to growth delays after birth, distinctive craniofacial abnormalities, skeletal malformations and genital abnormalities.
Identifier: DOID:0060254
Synonyms: acral dysostosis with facial and genital abnormalities; autosomal dominant Robinow syndrome; fetal face syndrome; mesomelic dwarfism-small genitalia syndrome; Robinow dwarfism; Robinow-Silverman-Smith syndrome
Parent terms: is a autosomal genetic disease; is a syndrome; is a Urogenital Abnormalities; is a Congenital Limb Deformities; is a Dwarfism; is a Craniofacial Abnormalities
Child terms with annotated genes: autosomal recessive Robinow syndrome (2); autosomal dominant Robinow syndrome 2 (4); autosomal dominant Robinow syndrome 1 (4); autosomal dominant Robinow syndrome 3 (2); autosomal recessive Robinow syndrome 2 (1)
Evidence codes: IAGP association of genotype and phenotype; ISO sequence orthology

Genes annotated directly (6):
- Dvl3 (dishevelled segment polarity protein 3): ISO from CTD; ISO from ClinVar
- Wnt5a (WNT family member 5A): IAGP from MouseDO; ISO from CTD; ISO from ClinVar PMID:18414213
- Dnaaf4 (dynein axonemal assembly factor 4): IAGP from MouseDO
- Dvl1 (dishevelled segment polarity protein 1): ISO from CTD; ISO from ClinVar PMID:25741868
- Fzd2 (frizzled class receptor 2): ISO from ClinVar PMID:29276006
- Fgd1 (FYVE, RhoGEF and PH domain containing 1): ISO from ClinVar

Further genes annotated to more specific terms (4):
Ror2, Chn1, Prickle1, Nxn
